# Hyperglycinemia, Lactic Acidosis, and Seizures

Organism: Rattus norvegicus
Source: Rat Genome Database disease ontology annotations
Evidence codes: ISO sequence orthology

Genes annotated directly (1):
- Lias (lipoic acid synthetase): ISO from OMIM; ISO from ClinVar PMID:16199547

Identifier: DOID:9000776
Synonyms: HGCLAS; LIAS-RELATED CONDITION; LIPOIC ACID SYNTHETASE DEFICIENCY; PDHLD; PYRUVATE DEHYDROGENASE LIPOIC ACID SYNTHETASE DEFICIENCY
Parent terms: is a epilepsy; is a lactic acidosis; is a Pyruvate Metabolism, Inborn Errors
